Set: SDF2
Species: Homo sapiens
Database: Harmonizome dataset Pathway Commons Protein-Protein Interactions
Description: stromal cell-derived factor 2. The protein encoded by this gene is believed to be a secretory protein. It has regions of similarity to hydrophilic segments of yeast mannosyltransferases. Its expression is ubiquitous and the gene appears to be relatively conserved among mammals. Alternate splicing results in both coding and non-coding variants. A pseudogene of this gene is located on chromosome 15. [provided by RefSeq, Dec 2011] (NCBI Entrez Gene Database, 6388)
Link: http://www.ncbi.nlm.nih.gov/gene/6388
Set type: interacting protein
Association: protein-protein associations from low-throughput or high-throughput protein-protein interaction data
Measurement: association by data aggregation

Genes (140):
H3C2, UGGT1, PSMA1, S100A8, HLA-B, EDEM3, SUMO1, ERGIC3, SSR4, HM13, SRM, HNRNPD, TSNAX, SDF4, HSP90B1, COX4I1, ERLEC1, IDH3A, CAPN1, PSMD7, VDAC2, EVL, CALR, PDIA5, MCRIP2,
PON2, LSM12, CLGN, PSMD11, KIR3DL1, WDR48, PHLPP1, RNF126, CTSD, NGLY1, SEH1L, NUP155, HSPA13, PSMB6, RAB5IF, SARS2, SCRIB, CLN6, CHI3L2, LDLR, SEL1L, TOR1A, FAM133B, SEC61A1, TAB2,
OS9, TXNDC5, MYC, G3BP2, NDUFS2, FUT8, TRBC1, DHCR24, ATP2A3, PGRMC1, DCXR, RPN1, CASC3, CHAF1B, ERP44, HSPA6, FTSJ1, DNAJC3, VDAC1, HBB, HLA-C, ERGIC2, OAT, LMAN1, FLNA,
ITGAL, SUMF2, KIR3DL2, USP46, ALB, SUCLG2, FLOT1, ATL3, APP, LMAN2, DSC3, GALK1, HNF4A, NDUFA5, F7, P4HB, MESD, GANAB, HLA-A, TRMT2A, CTSB, RNF5, CDC37, MAX, P4HA2,
HSPH1, VARS1, HYOU1, EFEMP1, AP1M1, DMWD, SUN1, ITGB2, TOR1AIP2, ACBD3, YWHAH, RCN2, TMEM38B, CALU, ITM2B, CAPZB, HSPB1, PDIA3, TAF1, CKAP4, RHOC, PRKCSH, TRBV12-3, SDF2L1, COLGALT1,
MAGT1, PHB1, SERPINH1, TMEM43, CANX, ATP2A2, G3BP1, USP12, ITGA4, DDX6, MOGS, HSPA7, PFKP, NPEPPS, DNAJB11
